GOBP_DETECTION_OF_ABIOTIC_STIMULUS
Homo sapiens, MSigDB 2026.2.Hs, GO biological process

detection of abiotic stimulus

Exact source: GO:0009582

Members (127):
- OPN1MW (opsin 1, medium wave sensitive)
- ARR3 (arrestin 3)
- TMEM120A (transmembrane protein 120A)
- GNA11 (G protein subunit alpha 11)
- NTSR1 (neurotensin receptor 1)
- CABP4 (calcium binding protein 4)
- PKD2L1 (polycystin 2 like 1, transient receptor potential cation channel)
- KCNA1 (potassium voltage-gated channel subfamily A member 1)
- CAMKMT (calmodulin-lysine N-methyltransferase)
- SCN10A (sodium voltage-gated channel alpha subunit 10)
- EYS (EGF-like photoreceptor maintenance factor)
- SLC24A2 (solute carrier family 24 member 2)
- PLEKHB1 (pleckstrin homology domain containing B1)
- OPN4 (opsin 4)
- EPHB1 (EPH receptor B1)
- PTK2 (protein tyrosine kinase 2)
- NTRK1 (neurotrophic receptor tyrosine kinase 1)
- GUCY2F (guanylate cyclase 2F, retinal)
- PKD1L2 (polycystin 1 like 2 (gene/pseudogene))
- SCN1A (sodium voltage-gated channel alpha subunit 1)
- OPN1SW (opsin 1, short wave sensitive)
- PKD1L3 (polycystin 1 like 3, transient receptor potential channel interacting)
- SCN9A (sodium voltage-gated channel alpha subunit 9)
- GRK1 (G protein-coupled receptor kinase 1)
- TRPC3 (transient receptor potential cation channel subfamily C member 3)
- CACNA1F (calcium voltage-gated channel subunit alpha1 F)
- NMT1 (N-myristoyltransferase 1)
- PKD2 (polycystin 2, transient receptor potential cation channel)
- ADGRV1 (adhesion G protein-coupled receptor V1)
- RRH (retinal pigment epithelium-derived rhodopsin homolog)
- TRPV1 (transient receptor potential cation channel subfamily V member 1)
- OPN1MW3 (opsin 1, medium wave sensitive 3)
- CAV3 (caveolin 3)
- PIEZO2 (piezo type mechanosensitive ion channel component 2)
- SCRN3 (secernin 3)
- ITGA2 (integrin subunit alpha 2)
- KIT (KIT proto-oncogene, receptor tyrosine kinase)
- PKD1L1 (polycystin 1 like 1, transient receptor potential channel interacting)
- WHRN (whirlin)
- SCN11A (sodium voltage-gated channel alpha subunit 11)
- ATP8A2 (ATPase phospholipid transporting 8A2)
- TULP1 (TUB like protein 1)
- PDC (phosducin)
- CABP5 (calcium binding protein 5)
- PDE6H (phosphodiesterase 6H)
- PRDM12 (PR/SET domain 12)
- KCNK4 (potassium two pore domain channel subfamily K member 4)
- TMEM87A (transmembrane protein 87A)
- ANO1 (anoctamin 1)
- GPR88 (G protein-coupled receptor 88)
- OPN3 (opsin 3)
- TACR1 (tachykinin receptor 1)
- CDH2 (cadherin 2)
- CCDC66 (coiled-coil domain containing 66)
- NMT2 (N-myristoyltransferase 2)
- TMC2 (transmembrane channel like 2)
- PDE6A (phosphodiesterase 6A)
- TNF (tumor necrosis factor)
- SAG (S-antigen visual arrestin)
- CDS1 (CDP-diacylglycerol synthase 1)
- PKDREJ (polycystin family receptor for egg jelly)
- TMC1 (transmembrane channel like 1)
- PDZD7 (PDZ domain containing 7)
- JUP (junction plakoglobin)
- MMP24 (matrix metallopeptidase 24)
- REEP6 (receptor accessory protein 6)
- CNGB1 (cyclic nucleotide gated channel subunit beta 1)
- CHRNA10 (cholinergic receptor nicotinic alpha 10 subunit)
- CABP1 (calcium binding protein 1)
- UNC119 (unc-119 lipid binding chaperone)
- PTPRQ (protein tyrosine phosphatase receptor type Q)
- PDE6B (phosphodiesterase 6B)
- RGS9BP (regulator of G protein signaling 9 binding protein)
- RPE65 (retinoid isomerohydrolase RPE65)
- CEP250 (centrosomal protein 250)
- ABCA4 (ATP binding cassette subfamily A member 4)
- MKKS (MKKS centrosomal shuttling protein)
- CTNNB1 (catenin beta 1)
- GNAQ (G protein subunit alpha q)
- BACE1 (beta-secretase 1)
- RHO (rhodopsin)
- TTN (titin)
- CARTPT (CART prepropeptide)
- OPN1MW2 (opsin 1, medium wave sensitive 2)
- KCNK2 (potassium two pore domain channel subfamily K member 2)
- ADORA1 (adenosine A1 receptor)
- GUCY2D (guanylate cyclase 2D, retinal)
- TCAP (titin-cap)
- GRK4 (G protein-coupled receptor kinase 4)
- PECAM1 (platelet and endothelial cell adhesion molecule 1)
- GNAT1 (G protein subunit alpha transducin 1)
- CABP2 (calcium binding protein 2)
- GNGT2 (G protein subunit gamma transducin 2)
- NR2E3 (nuclear receptor subfamily 2 group E member 3)
- SLC24A4 (solute carrier family 24 member 4)
- COL11A1 (collagen type XI alpha 1 chain)
- RP1 (RP1 axonemal microtubule associated)
- GRM6 (glutamate metabotropic receptor 6)
- CXCL12 (C-X-C motif chemokine ligand 12)
- OPN5 (opsin 5)
- PKD1 (polycystin 1, transient receptor potential channel interacting)
- GRIK2 (glutamate ionotropic receptor kainate type subunit 2)
- TRPA1 (transient receptor potential cation channel subfamily A member 1)
- GRK7 (G protein-coupled receptor kinase 7)
- TAC1 (tachykinin precursor 1)
- GPR52 (G protein-coupled receptor 52)
- PDE6C (phosphodiesterase 6C)
- PRCD (photoreceptor disc component)
- HPN (hepsin)
- HTR2A (5-hydroxytryptamine receptor 2A)
- GNAT2 (G protein subunit alpha transducin 2)
- TIMELESS (timeless circadian regulator)
- OPN1LW (opsin 1, long wave sensitive)
- TAC4 (tachykinin precursor 4)
- CSRP3 (cysteine and glycine rich protein 3)
- NPFFR2 (neuropeptide FF receptor 2)
- KCNQ1 (potassium voltage-gated channel subfamily Q member 1)
- PIEZO1 (piezo type mechanosensitive ion channel component 1 (Er blood group))
- RGS9 (regulator of G protein signaling 9)
- ANO3 (anoctamin 3)
- LHFPL5 (LHFPL tetraspan subfamily member 5)
- ELOVL4 (ELOVL fatty acid elongase 4)
- RGR (retinal G protein coupled receptor)
- PKD2L2 (polycystin 2 like 2, transient receptor potential cation channel)
- REST (RE1 silencing transcription factor)
- CACNA2D4 (calcium voltage-gated channel auxiliary subunit alpha2delta 4)
- GNAT3 (G protein subunit alpha transducin 3)
